Organism: Homo sapiens
Source: Enrichr library Rummagene transcription factors
Set type: gene sets mined from supplementary tables of open-access papers
Resource: https://rummagene.com/

Genes (202):
BUD13, SUPV3L1, HNRNPM, PUS1, SUCLG1, BCLAF1, ASCC1, SRSF9, GEMIN5, AATF, SRP68, QKI, YTHDC2, FIP1L1, CPSF7, SRSF7, EIF3G, ILF3, UCHL5, SNRNP200, TIAL1, UBE2L5, HNRNPK, DDX1, PTBP1,
RBM15, APOBEC3H, DAZAP1, ESF1, UPF2, SFPQ, HNRNPCL2, EIF2S1, PPP1R8, DDX51, CSTF2, DDX52, PSIP1, DROSHA, U2AF2, SND1, TFIP11, PABPN1, SSRP1, UBE2L3, FXR2, DDX3X, RBM25, HNRNPU, HLTF,
MAGOH, HNRNPA1, CELF1, DNAJC21, EIF4G1, SBDS, AGO1, PUM1, SMN2, SUPT6H, EIF4B, PUM2, AARS1, HSPD1, PHF6, PABPC4, RO60, PARN, XRCC6, APOBEC3D, HNRNPCL1, SF3B4, UTP18, TARDBP, GTF2F1,
HNRNPAB, MAK16, STAU1, RPS3A, FUBP3, EFTUD2, DDX21, GRWD1, AKAP8L, ABCF1, DDX27, PPIL4, TRIM56, PCBP2, SMNDC1, SRSF4, MBNL1, RPS19, RBFOX2, GRSF1, DDX6, EIF3D, AGGF1, NONO, SLTM,
NELFE, PA2G4, EWSR1, SRSF5, RBM17, FAM120A, RECQL, FASTKD4, RBM34, ZRANB2, MATR3, EEF2, SLBP, EIF3A, LARP4, TAF15, XRN2, DDX55, HNRNPF, HNRNPC, RAVER1, EIF4A3, NFX1, HNRNPCL4, SUGP2,
APOBEC3B, CCAR2, PCBP1, IGF2BP2, EXOSC9, HNRNPA2B1, RCC2, RBM39, YBX3, SSB, STIP1, RPS10, HNRNPA1L3, ILF2, PABPC3, FKBP4, RPS3, EIF4G2, U2AF1, LSM11, DDX28, TRIP6, BCCIP, RTF1, CPSF6,
SERBP1, PKM, SART3, DNAJC2, PNPT1, KHDRBS1, ADAR, HNRNPA1L2, NCBP2L, RBM22, SRFBP1, TRA2A, IGF2BP1, SRSF1, XPO5, PRPF8, G3BP2, HNRNPUL1, FASTKD2, APOBEC3G, CCAR1, SMN1, KHSRP, CIRBP, G3BP1,
TIA1, APOBEC3F, PPIG, SF1, XRCC5, PRPF6, CNOT7, NPM1, FUS, MSI2, PABPC1, PES1, FXR1, RRP9, DDX24, CSTF2T, NOL12, EIF2S2, LARP7, HNRNPA0, AKAP1, PUF60, NCBP2, DHX30, TUFM,
SUB1, IGF2BP3

Gene list: PMC6224609-mmc4.csv--ENCODE KD Experiments Accesion Number AR
Study: PMC6224609
